GO term: positive regulation of ERK1 and ERK2 cascade
Species: Danio rerio
Database: Gene Ontology annotations
Description: Any process that activates or increases the frequency, rate or extent of signal transduction mediated by the ERK1 and ERK2 cascade.
Identifier: GO:0070374
Synonyms: positive regulation of ERK1 and ERK2 signaling pathway; positive regulation of ERK1 and ERK2 signalling pathway; positive regulation of ERK1/2 cascade; up regulation of ERK1 and ERK2 cascade; up-regulation of ERK1 and ERK2 cascade; upregulation of ERK1 and ERK2 cascade
Parent terms: is a positive regulation of MAPK cascade; is a regulation of ERK1 and ERK2 cascade
Regulates: positively regulates ERK1 and ERK2 cascade
Aspect: biological process
Evidence codes: IBA biological aspect of ancestor; IEA electronic annotation; IMP mutant phenotype; ISS sequence or structural similarity

Genes annotated directly (3):
- cds1 (CDP-diacylglycerol synthase 1): acts upstream of or within, IMP PMID:22649102
- pde8a (phosphodiesterase 8A): involved in, IEA
- pde8b (phosphodiesterase 8B): involved in, IBA; IEA

Genes annotated directly: involved in, IBA (12):
alkal1, alkal2b, arrb2a, cd44a, cd44b, dstyk, f2rl1.2, fgfr4, gper1, pdgfaa, pdgfbb, pdgfc

Genes annotated directly: involved in, ISS (4):
apela c5ar1 garem1 gpr183a
